Polysomnography
Homo sapiens, DisGeNET, all sources

UMLS: C0162701
Class: Diagnostic Procedure

Score 0.1 to 0.3 (119):
- ABO (ABO, alpha 1-3-N-acetylgalactosaminyltransferase and alpha 1-3-galactosyltransferase)
- BMP2 (bone morphogenetic protein 2)
- CACNA2D1 (calcium voltage-gated channel auxiliary subunit alpha2delta 1)
- CACNB2 (calcium voltage-gated channel auxiliary subunit beta 2)
- CAMK2A (calcium/calmodulin dependent protein kinase II alpha)
- CDH4 (cadherin 4)
- CHRNA3 (cholinergic receptor nicotinic alpha 3 subunit)
- CCR3 (C-C motif chemokine receptor 3)
- ACKR2 (atypical chemokine receptor 2)
- COL4A1 (collagen type IV alpha 1 chain)
- CYP8B1 (cytochrome P450 family 8 subfamily B member 1)
- DCC (DCC netrin 1 receptor)
- DYNC1I1 (dynein cytoplasmic 1 intermediate chain 1)
- DSCAM (DS cell adhesion molecule)
- ERBB3 (erb-b2 receptor tyrosine kinase 3)
- GPC5 (glypican 5)
- ACKR1 (atypical chemokine receptor 1 (Duffy blood group))
- GCH1 (GTP cyclohydrolase 1)
- HBBP1 (hemoglobin subunit beta pseudogene 1)
- HBD (hemoglobin subunit delta)
- ICA1 (islet cell autoantigen 1)
- IFI16 (interferon gamma inducible protein 16)
- ITPR1 (inositol 1,4,5-trisphosphate receptor type 1)
- KLKB1 (kallikrein B1)
- MATK (megakaryocyte-associated tyrosine kinase)
- MTNR1B (melatonin receptor 1B)
- PPP1R12B (protein phosphatase 1 regulatory subunit 12B)
- NAP1L1 (nucleosome assembly protein 1 like 1)
- NOTCH4 (notch receptor 4)
- PCSK2 (proprotein convertase subtilisin/kexin type 2)
- PDE4D (phosphodiesterase 4D)
- PRM1 (protamine 1)
- RSU1 (Ras suppressor protein 1)
- SLC4A1 (solute carrier family 4 member 1 (Diego blood group))
- SPTB (spectrin beta, erythrocytic)
- TWIST1 (twist family bHLH transcription factor 1)
- UGT2B7 (UDP glucuronosyltransferase family 2 member B7)
- KMO (kynurenine 3-monooxygenase)
- ZPR1 (ZPR1 zinc finger)
- SEMA5A (semaphorin 5A)
- GREB1 (growth regulating estrogen receptor binding 1)
- ARHGAP11A (Rho GTPase activating protein 11A)
- GPC6 (glypican 6)
- PATJ (PATJ crumbs cell polarity complex component)
- CHL1 (cell adhesion molecule L1 like)
- SLC27A5 (solute carrier family 27 member 5)
- SHANK2 (SH3 and multiple ankyrin repeat domains 2)
- IGSF9B (immunoglobulin superfamily member 9B)
- NMNAT2 (nicotinamide nucleotide adenylyltransferase 2)
- MPRIP (myosin phosphatase Rho interacting protein)
- FBXL7 (F-box and leucine rich repeat protein 7)
- CLEC16A (C-type lectin domain containing 16A)
- OPN3 (opsin 3)
- WHRN (whirlin)
- MYRIP (myosin VIIA and Rab interacting protein)
- MOXD1 (monooxygenase DBH like 1)
- TENM4 (teneurin transmembrane protein 4)
- SIPA1L1 (signal induced proliferation associated 1 like 1)
- AUTS2 (activator of transcription and developmental regulator AUTS2)
- ARHGEF3 (Rho guanine nucleotide exchange factor 3)
- SPOCK3 (SPARC (osteonectin), cwcv and kazal like domains proteoglycan 3)
- WDPCP (WD repeat containing planar cell polarity effector)
- GDAP1 (ganglioside induced differentiation associated protein 1)
- SNRK (SNF related kinase)
- ANO10 (anoctamin 10)
- SLC29A3 (solute carrier family 29 member 3)
- ZNF446 (zinc finger protein 446)
- CEP72 (centrosomal protein 72)
- PAK6 (p21 (RAC1) activated kinase 6)
- CAMK1D (calcium/calmodulin dependent protein kinase ID)
- SLC22A23 (solute carrier family 22 member 23)
- CSMD1 (CUB and Sushi multiple domains 1)
- NBEAL1 (neurobeachin like 1)
- TSEN34 (tRNA splicing endonuclease subunit 34)
- FTO (FTO alpha-ketoglutarate dependent dioxygenase)
- MBOAT7 (membrane bound acylglycerophosphatidylinositol O-acyltransferase MBOAT7)
- PLEKHS1 (pleckstrin homology domain containing S1)
- CCDC33 (coiled-coil domain containing 33)
- LNPK (lunapark, ER junction formation factor)
- PYROXD2 (pyridine nucleotide-disulphide oxidoreductase domain 2)
- TUBGCP6 (tubulin gamma complex component 6)
- UMODL1 (uromodulin like 1)
- MVB12B (multivesicular body subunit 12B)
- DAPL1 (death associated protein like 1)
- RMI2 (RecQ mediated genome instability 2)
- C8orf34 (chromosome 8 open reading frame 34)
- APOA5 (apolipoprotein A5)
- ARAP2 (ArfGAP with RhoGAP domain, ankyrin repeat and PH domain 2)
- C2CD4C (C2 calcium dependent domain containing 4C)
- ACMSD (aminocarboxymuconate semialdehyde decarboxylase)
- SGCZ (sarcoglycan zeta)
- CTCFL (CCCTC-binding factor like)
- SERPINA12 (serpin family A member 12)
- LINC02135 (long independently transcribed non-coding RNA 2135)
- SAMD13 (sterile alpha motif domain containing 13)
- TMEM229B (transmembrane protein 229B)
- MDGA2 (MAM domain containing glycosylphosphatidylinositol anchor 2)
- RASGEF1A (RasGEF domain family member 1A)
- RICTOR (RPTOR independent companion of MTOR complex 2)
- RABL3 (RAB, member of RAS oncogene family like 3)
- TAFA2 (TAFA chemokine like family member 2)
- C16orf96 (chromosome 16 open reading frame 96)
- MIR99AHG (mir-99a-let-7c cluster host gene)
- PSMG4 (proteasome assembly chaperone 4)
- AGMO (alkylglycerol monooxygenase)
- FAM185BP (family with sequence similarity 185 member B, pseudogene)
- MIR3976HG (MIR3976 host gene)
- LINC00917 (long independently transcribed non-coding RNA 917)
- CCNT2-AS1 (CCNT2 antisense RNA 1)
- CADM3-AS1 (CADM3 antisense RNA 1)
- KRABD1 (KRAB domain containing 1)
- MIR3681HG (MIR3681 host gene)
- PCAT1 (prostate cancer associated transcript 1)
- LINC01081 (long independently transcribed non-coding RNA 1081)
- PTCSC2 (papillary thyroid carcinoma susceptibility candidate 2)
- LINC01500 (long independently transcribed non-coding RNA 1500)
- KCNK15-AS1 (KCNK15 and WISP2 antisense RNA 1)
- BUB1B-PAK6 (BUB1B-PAK6 readthrough)
- LINC02306 (long independently transcribed non-coding RNA 2306)
